GO term: septin ring
Species: Danio rerio
Database: Gene Ontology annotations
Description: A tight ring-shaped structure that forms in the division plane at the site of cytokinesis; composed of members of the conserved family of filament-forming proteins called septins as well as septin-associated proteins. This type of septin structure is observed at the bud neck of budding fungal cells, at the site of cell division in animal cells, at the junction between the mother cell and a pseudohyphal projection, and also within hyphae of filamentous fungi at sites where a septum will form.
Identifier: GO:0005940
Parent terms: is a septin cytoskeleton; part of cytoskeleton; part of cell cortex
Aspect: cellular component
Evidence codes: IBA biological aspect of ancestor

Genes annotated directly: is active in, IBA (14):
zgc:63587 si:ch211-285c6.1 septin5b si:dkey-88n24.11 septin12 septin8b si:ch73-170d6.2 septin8a septin15 septin3 septin6 septin2 septin9b si:ch211-282j17.13
